olfactory lobe
Homo sapiens, Harmonizome dataset TISSUES Text-mining Tissue Protein Expression Evidence Scores

An anterior projection of each cerebral hemisphere that is continuous anteriorly with the olfactory nerve; A term applied to the olfactory apparatus on the lower surface of the frontal lobe of the brain. It consists of the olfactory bulb, tract, and trigone. (BRENDA Tissue and Enzyme Source Ontology, BTO_0001362)

Set type: tissue
Association: protein-tissue associations from automated text-mining of biomedical literature
Measurement: association by text-mining

Genes (1145):
TH, CALB2, CALB1, PVALB, DCX, CHAT, FOS, RBFOX3, GAD2, BDNF, GFAP, GNRH1, GJD2, NPY, PAX6, ANOS1, NGF, SACS, TAC1, NGFR, SST, NES, GAD1, ACHE, RELN,
CA4, PROKR2, NCAM1, NPS, RCVRN, TECTA, GRM1, CRH, CA13, CCK, GSX2, GRM2, TBR1, PROK2, ASCL1, SYP, GRM7, GAP43, OPN4, NTF3, SLC6A1, ADCYAP1, NEUROD1, NTS, MAP2,
MEA1, ISL1, DSCAM, EMX1, GRIA4, CNTF, SLC17A8, GDNF, ROBO2, NEUROD4, GPHN, FGF2, SDF4, FOXN4, SLC17A7, SEMA3A, FGFR1, GDF5, GLUL, SYN1, DBH, TRH, EMX2, TMTC1, BSN,
GRIA1, SCGN, CNTN2, OLIG2, GAL, DLX1, SHH, ATOH7, RHO, TAP1, ABAT, GLB1, VSX2, GLRA3, GRM4, NEUROD2, ADCY2, DMD, VIP, PDYN, LHX5, DDC, BARHL2, GRM5, STX1A,
PCDH11Y, NRCAM, CREB1, PNMT, PCDH11X, GJC1, SYT10, CRHR1, SLC17A6, DECR1, CALM2, CALM3, CALM1, NPFF, GRIN2B, MAP1B, PCNA, SP8, POU4F1, DNAAF10, CNGA2, NPPA, CNR1, PENK, CHRNA4,
GRIN2C, GALR2, CASP3, SLC32A1, NTN1, GRIN2A, KCNJ4, PTF1A, APP, NRG1, IGF1, GCG, SLC1A3, MARCHF7, SCN8A, VLDLR, POU4F2, DLX5, CPNE6, NRP1, ASTN1, GRIK1, INS, GABBR1, PRNP,
KIRREL2, CDH2, NEUROG1, TNC, LHX2, ENO2, AGAP2, SYT1, MAPT, NTF4, DCC, SEMA3F, DNTT, PROX1, GALR1, GUCY2D, GALR3, SLC18A3, SHC3, NRP2, DRD2, OR6Y1, SEMA6A, SLC18A2, GUCY2C,
NPR1, KIRREL3, CNTFR, THY1, DISC1, NSMF, HCN1, ERBB4, CHD7, GRIN2D, AIF1, TACR1, OXTR, NEUROG2, MAB21L2, ADRA2A, NOL8, SLC1A2, NR3C2, UMODL1, GNRH2, GNRHR, QPRT, RPGR, CDH4,
FUT4, XPNPEP1, FEZF2, SV2B, TPH1, PER1, ADRA2C, RNASEH1, PDE4A, KCNA1, TMEM237, OR5AN1, CTBP2, KCNC4, ISL2, MAP4, EGR1, CRMP1, MBP, TACR3, SYN3, NEO1, JUN, GLRA1, LRP8,
IGKV1-17, FN1, DRAXIN, NRGN, NDUFB11, RTN4R, DSCAML1, SYT17, LHX9, ESR2, TRHDE, RGS8, OLFM2, NRTN, CABP5, KLF7, RICTOR, INSR, PLXNB2, SSTR3, RTN4, RBM27, RPGRIP1, RLBP1, FGF8,
POMC, SYNPR, OPRM1, HCRT, BHLHE22, MNX1, CARTPT, CPLX3, MGAM, FEZF1, OPA1, SYT2, NOTCH1, FGF1, GSX1, PTK7, SLIT1, ODC1, MARCKS, CSAD, DNAH8, ESR1, SLC6A15, CA1, ELAVL3,
ST8SIA3, STAM2, RANBP3, SNAP23, HGFAC, PER2, KCNJ10, PGPEP1, MAB21L1, CCDC88A, STMN2, TPBG, SLC6A17, GLI3, SALL3, TRPM5, INA, APOE, SLC6A2, PDE4B, NR2E1, SOX2, CDH8, GNRHR2, MEIS2,
NTN4, AVPR1B, OTX2, PSEN1, MECP2, ROBO1, GLRA2, EFNB1, EFNA5, FAAH, ARC, GRIA2, CORT, GPRC5D, TULP2, NUMBL, PNMA2, FAT3, EPHA5, KCNA2, HCN3, CA14, CDH6, ALPL, MAP1A,
ALPP, SCG2, FABP7, CNTN6, BCHE, GNGT2, ALB, CALCA, TSPAN5, BAX, RNASEH2A, B3GNT1, CDK5, MAS1, CPLX1, AQP4, GRP, NR3C1, DAG1, CNP, TMEM50B, CNTNAP1, OLFM1, TMEM11, KCNC1,
LGALS1, NTNG2, ZIC1, LRRK2, ACTB, GALC, HTR1A, TNFRSF19, GFRAL, KIAA0319L, DPP7, CAMK2A, KCNV1, PDE1C, ALPG, OPN5, CXCL12, CPNE4, OPRL1, NTSR2, EIF4G2, GRIN3A, CIRSR, NMB, PANX2,
RGS7, ACTG1, SLC30A3, SV2C, DES, UAP1, SPTBN4, APLP2, SOX10, BMP4, RB1, RGS7BP, PNOC, P2RX2, TRPC4, PTGS2, NCALD, CAMK4, UBE3A, PCDH9, GLS, RXFP3, ADCY3, KCNJ2, NCAN,
FOXJ1, OTX1, DERL3, LMO3, PUS10, HPCA, TENM4, CA3, INPP5F, NEU4, SEMA4C, LSAMP, PPY, COL27A1, RXFP4, HTR3A, KCNH5, DLX6, PYY, RAP1GAP2, AKT1, TUBA1A, EML5, PPFIA3, SYN2,
CNTN4, NPY2R, HCN4, ATP2B2, BRD1, PPP1R16B, VEZF1, RGS14, HCN2, DUSP8, GRM8, RUNDC3A, MED27, PALMD, SSTR2, TNR, NPPC, FAT2, FGF5, SEMA7A, HSPA4, APLP1, GLS2, IL1B, LHX1,
EPHB2, CRYGD, SDK2, ZMYND19, LMLN, TFAP2E, KCNH6, SEPTIN6, DBI, OXT, CACNG7, VAPA, CACNA1B, ADARB2, NEFH, FGF9, PAX2, NEUROD6, SV2A, SERPINE2, AGBL4, CPLX4, NR2C2, AP2B1, CYTH4,
FYN, NT5E, UTP3, SELENOM, NCS1, NDP, POU4F3, CARNS1, MEGF11, IQSEC1, HTR2C, LRATD2, CDK17, GRIN1, NTSR1, GRB10, TFAP2A, PLXNA2, NGB, GPRC5C, GPR19, KISS1, GJA1, PTPRD, TAC3,
PTPN12, MAOA, MAOB, PITPNM2, TP53, SLC6A7, PPFIA1, HTR5A, NPSR1, DVL2, BHLHE23, KISS1R, DLAT, WNT4, CDC37L1, SNAP25, UGT2A1, ITPR3, MCM2, SOCS2, TULP3, SERPINI1, JAKMIP1, RLN3, EGFR,
B3GAT1, PLXNA4, NOS1, SRC, GMIP, EOMES, PCDH10, ARHGAP33, RET, ADA, NFASC, CDH7, SOX13, DNM2, MME, RBM3, MDGA2, IGFBP5, GIGYF2, TSPO, CTXN1, HOMER1, NEFM, ABI3BP, PANX1,
STRN4, IGSF8, PTPN11, SMARCC1, GCGR, COX5A, NRG2, PRUNE2, PAGE5, CDKL2, ITPR1, CREM, GRIP2, SIAE, WIZ, SCN10A, ADRA2B, UCN, B4GALNT1, PTEN, ARX, HMGN3, KCNH4, LIFR, CAMK2G,
FKTN, NXPH1, PKD2, GRIA3, HYCC1, TRPC1, NPTN, CABP2, PPM1F, NPR3, PIRT, CTXN3, SUCLG2, NKAP, CDH19, MECOM, NPAS4, TERT, PRKG2, DHTKD1, PPP1R17, MYO6, SSTR1, CLMN, LIN7A,
CDHR1, MDK, OSM, PCDH20, SCRG1, NLGN2, AQP1, SLC1A1, PAH, FJX1, MCF2, CCND2, NTNG1, SSTR4, GFRA1, CADPS, KLF10, FRY, RAB3A, OR51E1, TRNAU1AP, MRI1, HSPA9, SPON1, CDK5R2,
MCHR1, MARCKSL1, PIK3IP1, PRSS50, ADRA1A, FOXP2, YWHAH, NOG, RAB15, ANK3, TNPO2, MCM8, ACP2, KCNJ11, CEP290, RAB3B, ADAR, SEMA3B, ATP2B3, BCLAF1, ADRA1D, EBF3, SLC30A1, CAMKK2, SPRY4,
PAX7, ADAM21, S100B, MCM7, LHX3, SEMA3G, P2RX7, HAP1, SLC6A3, LAMB2, NR4A2, FGD4, NTM, KCNJ16, NOS3, LMO1, ZIC3, KAT6B, LRRC3B, BCS1L, ATP2B1, SMARCAD1, AUTS2, CNGA1, RTN4RL1,
H3-7, CXCR4, B3GLCT, KLF6, KCNC2, SOX1, OMG, H3-3B, H3-3A, TSHZ1, ATP10A, CERKL, NPVF, SGCE, DPYSL3, PITX3, TAF12, SYT9, MED14, TYRO3, TAGLN3, NELFE, MAPRE3, VSX1, MMP8,
CNGA3, CYP1A1, BRI3, ICAM5, C3AR1, TTC8, EFNA3, BACE1, PRKAR2B, SCN1B, DLG1, P2RX1, P2RX3, CYP2B6, ENTPD2, DYNLT4, LEP, MET, SLC7A3, TGFB1, CAMK2N2, DLD, SLC13A5, SIX6, PCDHGA10,
RBP1, KARS1, NLGN4X, EPHB3, NCDN, TRPC7, VEGFA, SDK1, FGFR2, PDE4D, KIF14, GPR45, GABARAPL2, RND3, NENF, AFG3L2, ZIC4, GML, ARHGEF9, SLC29A4, PHF6, FAT4, PLXNA3, DKC1, RBMS1,
TMOD1, TRPM4, BORA, NLGN1, KIN, RERG, TRPM1, PTPRO, PLXNA1, ULK1, KLHL2, SALL1, BLNK, ERG, KCNT2, STAU2, YES1, GCDH, NPAT, OPRK1, FLI1, KLK15, DNASE2, PLCD1, DMPK,
TRA2B, TBX21, RBMS2, KIRREL1, G6PD, GABARAP, SRSF5, CKMT1B, TP53INP1, DYSF, COL9A1, PSPN, VAX1, VGF, MCOLN1, PSAP, KCNK9, TRPC5, PTPRZ1, PCSK6, CCR3, NPBWR1, FAT1, CDC5L, COL11A1,
DYNLRB1, SEMA3C, TXNL4B, NPW, FAU, STAU1, CHRM3, POU3F4, MBNL1, SNRNP40, ELSPBP1, COQ2, ACVR1, EFEMP1, TRAF2, MYBPC3, SATB1, PCDH17, PPP6C, CCKAR, PPP1R10, NPB, PCDH7, ARTN, PPP5C,
ST8SIA4, PPP3CC, PPP2CB, PHF12, FOXB1, PAM, PPEF1, LTA4H, PPP1CB, BCL11B, CLCN3, PCDH1, NDUFA9, EPHA6, PPP3CB, LMNA, SCNN1A, RTN1, HOXD8, ST8SIA6, PPP1CC, SIX2, CEBPZ, IGFBP4, PALM,
PPP3CA, P3H1, MATN2, NAPEPLD, TUBB2A, SRSF2, LRCH4, SULT4A1, MUSK, PCSK7, AARS1, RORB, ZNF347, BBX, TLE4, TUBB, HOXC4, HAAO, EPGN, RNASET2, PLXNC1, KIF5C, ATRN, RCAN2, POMGNT1,
RBM10, EMG1, AK3, PPL, CNTNAP2, SERPINF1, SULF2, CLEC2B, CHST15, PLCL1, NID2, FRMD3, RND1, GPRC5B, SLC2A8, TMEM245, MMUT, XRN2, SLC30A7, FICD, GNB3, LIN7C, NDUFA12, FAF1, MGAT4C,
WDR36, CHGB, CHD4, ONECUT2, RDH5, ARFRP1, TENT2, CYBA, HMGN2, DDO, MEGF10, ZFPM2, PCDH8, PEG3, RPS9, CRX, SEMA3E, CDH23, SLURP1, GNAT1, SNED1, ARF4, SULF1, SLC22A3, PTN,
PSIP1, PCLO, CX3CL1, TPST1, SATB2, RPL4, GDF1, NOTCH3, RBPMS, CUX1, DLK1, POU6F2, HOMER2, GBX2, LXN, RBPJL, DDB1, SOX5, TGIF2, PIP4K2A, DARS1, PDHB, SIGMAR1, MATN3, CCNG1,
GYPE, MIP, LCAT, CACNA1G, DHH, SLC4A10, ACVR2A, BARHL1, FXYD2, SYT3, NOTCH4, RGS6, RBM4, PITPNM1, TRHR, CCKBR, CDNF, BTNL2, STS, CCNA1, MRC1, AMPH, FAIM2, GPRC5A, NEU1,
GDF10, SRRM1, ATP1A3, CLCA4, SDC2, THAP1, VIM, PCMT1, ASL, MGP, ANP32A, PRPH2, MAG, PRCD, ATOH1, MPV17, DVL3, STX4, LPAR2, SGPL1, PDCD10, CABP1, AHSG, GABRD, TIMP2,
FRS2, AKR7A2, SIM1, GADD45B, CSTB, BTRC, RGS10, AURKA, CA12, KCNN3, KCNK18, HSD11B2, GJB6, RBP2, FOXP1, CD151, TFG, NRL, GALP, FXN, SKAP2, ERC1, FUT9, CDH11, GNB5,
TUBG1, RERE, GOT1L1, OXR1, TNS1, ANPEP, KRT18, PLCH2, SIX3, PDSS1, EPHA3, UTRN, CRABP2, AK2, VCAN, DLL3, ADAMTS1, NOC2L, LGALS4, DRD1, GRM6, PPP4C, LHX4, CAPNS1, NLGN3,
PSEN2, PPP1CA, CD27, ARR3, HTN3, ECE2, RGPD3, ANTXR2, EVPL, EPB41L1, SRPX2, PDXK, PBX1, CKB, CLCA1, SHANK2, APEH, GDA, PPP2CA, GDF7, CITED1, CTNNA2, SCN3A, COL3A1, PDE1B,
APEX1, ACD, GJA4, RAB43, PTPRA, CPA6, MATK, FZD1, POR, SLC1A7, LDB3, TFRC, SCRT1, MTNR1A, IGFBP1, PRF1, TRPV5, HMGB1, SLC5A7, PLXND1, SERPINB2, ASS1, CEL, PSMA7, ELOVL4,
MMP2, PPIF, PGD, MAPK10, SCN4A, MSLN, FZD9, COL7A1, HK1, UBE2S, CAPN1, PLA2G7, XDH, PTPA, NFIA, CDIPT, SOX17, WAS, MYOG, EEF2K, CNTN5, HMOX2, PDE9A, CLEC3A, RPE65,
SLC6A4, IL1RN, NRN1, ONECUT1, ANXA6, KAT2B, CYTH1, MTNR1B, ASIC3, MIR133B, TRPM8, FGFR4, DSG3, SLC25A18, SLC17A9, CTSB, GJA8, MANF, SYNJ2, HMCN1
